Organism: Mus musculus
Source: Enrichr library KOMP2 Mouse Phenotypes 2022
Set type: genes associated with a phenotype
Resource: https://www.mousephenotype.org/

Genes (14):
- B4galnt3 (beta-1,4-N-acetyl-galactosaminyl transferase 3)
- Btk (Bruton agammaglobulinemia tyrosine kinase)
- Card11 (caspase recruitment domain family, member 11)
- Dbn1 (drebrin 1)
- Duoxa2 (dual oxidase maturation factor 2)
- Gmds (GDP-mannose 4, 6-dehydratase)
- Hells (helicase, lymphoid specific)
- Lhx1 (LIM homeobox protein 1)
- Nfkbid (nuclear factor of kappa light polypeptide gene enhancer in B cells inhibitor, delta)
- Nrbp1 (nuclear receptor binding protein 1)
- Sgsm1 (small G protein signaling modulator 1)
- Sik3 (SIK family kinase 3)
- Spata31f3 (spermatogenesis associated 31 subfamily F member 3)
- Tmem127 (transmembrane protein 127)

Gene list: Increased CD8-positive, Alpha-Beta T Cell Number (MP:0008078)
